Organism: Rattus norvegicus
Source: Gene Ontology annotations
Aspect: biological process
Evidence codes: IBA biological aspect of ancestor; IEA electronic annotation; ISO sequence orthology

Genes annotated directly (2):
- Ch25h (cholesterol 25-hydroxylase): involved in, IBA
- Msmo1 (methylsterol monooxygenase 1): involved in, IBA; IEA; ISO

Genes annotated directly: involved in, IEA; ISO (4):
- Nsdhl (NAD(P) dependent 3-beta-hydroxysteroid dehydrogenase NSDHL)
- Sqle (squalene epoxidase)
- Pmvk (phosphomevalonate kinase)
- Cyp51 (cytochrome P450, family 51)

Genes annotated directly: involved in, ISO (11):
- Hsd17b7 (hydroxysteroid (17-beta) dehydrogenase 7)
- Lbr (lamin B receptor)
- Acat2 (acetyl-CoA acetyltransferase 2)
- Fdps (farnesyl diphosphate synthase)
- Hmgcr (3-hydroxy-3-methylglutaryl-CoA reductase)
- Fdft1 (farnesyl diphosphate farnesyl transferase 1)
- Lss (lanosterol synthase)
- Hmgcs1 (3-hydroxy-3-methylglutaryl-CoA synthase 1)
- Mvk (mevalonate kinase)
- Idi1 (isopentenyl-diphosphate delta isomerase 1)
- Mvd (mevalonate diphosphate decarboxylase)

GO term: zymosterol biosynthetic process
The chemical reactions and pathways resulting in the formation of zymosterol, (5alpha-cholesta-8,24-dien-3beta-ol).
Identifier: GO:0036197
Synonyms: zymosterol anabolism; zymosterol biosynthesis; zymosterol formation; zymosterol synthesis
Parent terms: is a sterol biosynthetic process; is a zymosterol metabolic process; is a secondary alcohol biosynthetic process
